Phenotype: Bilateral tonic-clonic seizure with focal onset
Species: Homo sapiens
Database: Human Phenotype Ontology gene annotations
Description: A bilateral tonic-clonic seizure with focal onset is a focal-onset seizure which progresses into a bilateral tonic-clonic phase.
Identifier: HP:0007334
Synonyms: Focal seizure with secondary generalisation; Focal seizure with secondary generalization; Focal to bilateral tonic-clonic seizure; Generalised tonic-clonic seizure with focal onset; Generalised tonic-clonic seizure with partial onset; Generalised tonic-clonic seizures with focal onset
Parent terms: is a Bilateral tonic-clonic seizure; is a Focal-onset seizure

Genes with this phenotype in their diseases (59):
- MTFMT (mitochondrial methionyl-tRNA formyltransferase): combined oxidative phosphorylation defect type 15 (OMIM:614947, 1/3)
- AHDC1 (AT-hook DNA binding motif containing 1): AHDC1-related intellectual disability - obstructive sleep apnea - mild dysmorphism syndrome (OMIM:615829, 1/1)
- SLC12A5 (solute carrier family 12 member 5): developmental and epileptic encephalopathy, 34 (OMIM:616645); Epilepsy of infancy with migrating focal seizures (ORPHA:293181, frequent)
- POLG (DNA polymerase gamma, catalytic subunit): Spinocerebellar ataxia with epilepsy (ORPHA:254881, frequent)
- PPFIBP1 (PPFIB scaffold protein 1): neurodevelopmental disorder with seizures, microcephaly, and brain abnormalities (OMIM:620024, 2/16)
- ZFHX3 (zinc finger homeobox 3): idiopathic generalized epilepsy 20 (OMIM:621500, 5/8)
- PSAP (prosaposin): Gaucher disease due to saposin C deficiency (OMIM:610539, 1/1)
- GRIN2A (glutamate ionotropic receptor NMDA type subunit 2A): epilepsy, focal, with speech disorder and with or without impaired intellectual development (OMIM:245570, 3/33); Rolandic epilepsy-speech dyspraxia syndrome (ORPHA:163721, frequent); Self-limited epilepsy with centrotemporal spikes (ORPHA:1945, frequent)
- KDM6A (lysine demethylase 6A): Kabuki syndrome 1 (OMIM:147920, 1/1)
- EPM2A (EPM2A glucan phosphatase, laforin): Lafora disease (ORPHA:501, occasional); myoclonic epilepsy of Lafora 1 (OMIM:254780)
- KCNJ11 (potassium inwardly rectifying channel subfamily J member 11): diabetes mellitus, permanent neonatal 2 (OMIM:618856, 1/13)
- KLHL20 (kelch like family member 20): neurodevelopmental disorder with early-onset seizures, facial dysmorphism, and behavioral abnormalities (OMIM:621390, 1/1)
- WWOX (WW domain containing oxidoreductase): developmental and epileptic encephalopathy, 28 (OMIM:616211, 6/26)
- KCNQ2 (potassium voltage-gated channel subfamily Q member 2): Epilepsy of infancy with migrating focal seizures (ORPHA:293181, frequent); Self-limited infantile epilepsy (ORPHA:306, frequent)
- SCN1A (sodium voltage-gated channel alpha subunit 1): Epilepsy of infancy with migrating focal seizures (ORPHA:293181, frequent)
- KMT2D (lysine methyltransferase 2D): Kabuki syndrome 1 (OMIM:147920, 1/1)
- KCNH5 (potassium voltage-gated channel subfamily H member 5): developmental and epileptic encephalopathy 112 (OMIM:620537, 6/21)
- IER3IP1 (immediate early response 3 interacting protein 1): microcephaly, epilepsy, and diabetes syndrome 1 (OMIM:614231, 1/2)
- UNC13A (unc-13 homolog A): neurodevelopmental disorder with speech delay, movement abnormalities, and seizures (OMIM:621456, 1/1)
- STXBP1 (syntaxin binding protein 1): STXBP1-related developmental and epileptic encephalopathy (ORPHA:599373, very rare)
- PRRT2 (proline rich transmembrane protein 2): Self-limited infantile epilepsy (ORPHA:306, frequent)
- LGI1 (leucine rich glioma inactivated 1): developmental and epileptic encephalopathy 121 (OMIM:621475, 1/1); epilepsy, familial temporal lobe, 1 (OMIM:600512, 12/18); Epilepsy with auditory features (ORPHA:101046, very rare)
- RELN (reelin): epilepsy, familial temporal lobe, 1 (OMIM:600512, 12/18); Epilepsy with auditory features (ORPHA:101046, very rare)
- ATP1A2 (ATPase Na+/K+ transporting subunit alpha 2): developmental and epileptic encephalopathy 98 (OMIM:619605, 1/6)
- TBC1D24 (TBC1 domain family member 24): Epilepsy of infancy with migrating focal seizures (ORPHA:293181, frequent)
- KCTD7 (potassium channel tetramerization domain containing 7): progressive myoclonic epilepsy type 3 (OMIM:611726, 2/3)
- ADAM22 (ADAM metallopeptidase domain 22): developmental and epileptic encephalopathy, 61 (OMIM:617933, 1/1)
- PIGA (phosphatidylinositol glycan anchor biosynthesis class A): Epilepsy of infancy with migrating focal seizures (ORPHA:293181, frequent)
- SZT2 (SZT2 subunit of KICSTOR complex): developmental and epileptic encephalopathy, 18 (OMIM:615476, 1/3)
- SRPX2 (sushi repeat containing protein X-linked 2): Rolandic epilepsy-speech dyspraxia syndrome (ORPHA:163721, frequent); Self-limited epilepsy with centrotemporal spikes (ORPHA:1945, frequent)
- PACS2 (phosphofurin acidic cluster sorting protein 2): developmental and epileptic encephalopathy, 66 (OMIM:618067, 2/13)
- FIG4 (FIG4 phosphoinositide 5-phosphatase): bilateral parasagittal parieto-occipital polymicrogyria (OMIM:612691, 6/6)
- TMEM63B (transmembrane protein 63B): developmental and epileptic encephalopathy 118 (OMIM:621250, 4/4)
- SLC25A22 (solute carrier family 25 member 22): Epilepsy of infancy with migrating focal seizures (ORPHA:293181, frequent)
- SCN2A (sodium voltage-gated channel alpha subunit 2): Epilepsy of infancy with migrating focal seizures (ORPHA:293181, frequent); Self-limited infantile epilepsy (ORPHA:306, frequent); seizures, benign familial infantile, 3 (OMIM:607745); 1 more
- KCNB1 (potassium voltage-gated channel subfamily B member 1): developmental and epileptic encephalopathy, 26 (OMIM:616056, 1/3)
- TBCK (TBC1 domain containing kinase): hypotonia, infantile, with psychomotor retardation and characteristic facies 3 (OMIM:616900, 2/2)
- KCNMA1 (potassium calcium-activated channel subfamily M alpha 1): cerebellar atrophy, developmental delay, and seizures (OMIM:617643, 1/2)
- CNTNAP2 (contactin associated protein 2): CNTNAP2-related developmental and epileptic encephalopathy (ORPHA:163681, frequent); cortical dysplasia-focal epilepsy syndrome (OMIM:610042, 11/46)
- ATP6V0C (ATPase H+ transporting V0 subunit c): epilepsy, early-onset, 3, with or without developmental delay (OMIM:620465, 2/2)
- MDGA2 (MAM domain containing glycosylphosphatidylinositol anchor 2): developmental and epileptic encephalopathy 122 (OMIM:621608, 4/5)
- SCN8A (sodium voltage-gated channel alpha subunit 8): Self-limited infantile epilepsy (ORPHA:306, frequent); developmental and epileptic encephalopathy, 13 (OMIM:614558, 1/7)
- NHLRC1 (NHL repeat containing E3 ubiquitin protein ligase 1): Lafora disease (ORPHA:501, occasional)
- RNU2-2 (RNA, U2 small nuclear 2): developmental and epileptic encephalopathy 119 (OMIM:621304, 4/8)
- KCNQ3 (potassium voltage-gated channel subfamily Q member 3): Self-limited infantile epilepsy (ORPHA:306, frequent)
- PUS3 (pseudouridine synthase 3): Severe growth deficiency-strabismus-extensive dermal melanocytosis-intellectual disability syndrome (ORPHA:488627, frequent)
- GAL (galanin and GMAP prepropeptide): familial temporal lobe epilepsy 8 (OMIM:616461, 2/2)
- PDSS2 (decaprenyl diphosphate synthase subunit 2): coenzyme Q10 deficiency, primary, 3 (OMIM:614652, 1/1)
- SLC22A5 (solute carrier family 22 member 5): Systemic primary carnitine deficiency (ORPHA:158, very frequent)
- PPP2CA (protein phosphatase 2 catalytic subunit alpha): Houge-Janssens syndrome 3 (OMIM:618354, 1/16)
- KCNT1 (potassium sodium-activated channel subfamily T member 1): Epilepsy of infancy with migrating focal seizures (ORPHA:293181, frequent)
- PLCB1 (phospholipase C beta 1): Epilepsy of infancy with migrating focal seizures (ORPHA:293181, frequent)
- TRIM8 (tripartite motif containing 8): focal segmental glomerulosclerosis and neurodevelopmental syndrome (OMIM:619428, 1/5)
- GABRG2 (gamma-aminobutyric acid type A receptor subunit gamma2): Self-limited epilepsy with centrotemporal spikes (ORPHA:1945, frequent)
- MICAL1 (microtubule associated monooxygenase, calponin and LIM domain containing 1): epilepsy, familial temporal lobe, 1 (OMIM:600512, 12/18); Epilepsy with auditory features (ORPHA:101046, very rare)
- EHMT1 (euchromatic histone lysine methyltransferase 1): Kleefstra syndrome 1 (OMIM:610253, 1/117)
- MAST3 (microtubule associated serine/threonine kinase 3): developmental and epileptic encephalopathy 108 (OMIM:620115, 1/11)
- SLC38A3 (solute carrier family 38 member 3): developmental and epileptic encephalopathy 102 (OMIM:619881, 1/8)
- CEP85L (centrosomal protein 85L): lissencephaly 10 (OMIM:618873, 1/12)
